cell-matrix adhesion
Dictyostelium discoideum, Gene Ontology annotations

The binding of a cell to the extracellular matrix via adhesion molecules.

Identifier: GO:0007160
Parent terms: is a cell-substrate adhesion
Aspect: biological process
Evidence codes: IEA electronic annotation

Genes annotated directly (2):
- DDB_G0286953 (hypothetical protein): involved in, IEA
- DDB_G0274779 (hypothetical protein): involved in, IEA
